Disease: Thyroglobulin antibody measurement
Species: Homo sapiens
Database: DisGeNET, all sources
UMLS: C0201512
Class: Laboratory Procedure

Score 0.1 to 0.3 (10):
- SMG6 (SMG6 nonsense mediated mRNA decay factor)
- CA10 (carbonic anhydrase 10 (inactive))
- ADGRA1 (adhesion G protein-coupled receptor A1)
- N4BP2L1 (NEDD4 binding protein 2 like 1)
- NLRP4 (NLR family pyrin domain containing 4)
- TRIM60 (tripartite motif containing 60)
- NPSR1 (neuropeptide S receptor 1)
- LINC01624 (long independently transcribed non-coding RNA 1624)
- GTF2H5 (general transcription factor IIH subunit 5)
- NPSR1-AS1 (NPSR1 antisense RNA 1)
